Organism: Homo sapiens
Source: miEAA, miRWalk Pathways mature

microRNAs (78):
hsa-let-7a-5p hsa-let-7b-5p hsa-let-7f-5p hsa-miR-1-3p hsa-miR-100-5p hsa-miR-101-3p hsa-miR-101-5p hsa-miR-106a-5p hsa-miR-106b-5p hsa-miR-122-5p hsa-miR-124-3p hsa-miR-125b-5p hsa-miR-126-3p hsa-miR-1260b hsa-miR-1301-3p hsa-miR-145-5p hsa-miR-148a-3p hsa-miR-148b-3p hsa-miR-155-5p hsa-miR-15a-5p hsa-miR-15b-5p hsa-miR-16-5p hsa-miR-17-5p hsa-miR-181a-5p hsa-miR-182-5p
hsa-miR-183-5p hsa-miR-18a-5p hsa-miR-190a-5p hsa-miR-192-5p hsa-miR-193b-3p hsa-miR-195-5p hsa-miR-196a-5p hsa-miR-19b-3p hsa-miR-200a-3p hsa-miR-206 hsa-miR-20a-5p hsa-miR-21-5p hsa-miR-215-5p hsa-miR-218-5p hsa-miR-221-3p hsa-miR-222-3p hsa-miR-24-3p hsa-miR-25-3p hsa-miR-26a-5p hsa-miR-26b-5p hsa-miR-27b-3p hsa-miR-296-5p hsa-miR-301a-3p hsa-miR-302a-3p hsa-miR-302b-3p
hsa-miR-302d-3p hsa-miR-30a-5p hsa-miR-31-5p hsa-miR-3144-3p hsa-miR-320a-3p hsa-miR-324-3p hsa-miR-335-5p hsa-miR-342-3p hsa-miR-34a-5p hsa-miR-34b-3p hsa-miR-34b-5p hsa-miR-34c-5p hsa-miR-374a-5p hsa-miR-378a-3p hsa-miR-421 hsa-miR-423-5p hsa-miR-449a hsa-miR-449b-5p hsa-miR-484 hsa-miR-590-3p hsa-miR-615-3p hsa-miR-7-5p hsa-miR-766-3p hsa-miR-877-3p hsa-miR-877-5p
hsa-miR-9-5p hsa-miR-92a-3p hsa-miR-98-5p

microRNA set: WP34 Ovarian Infertility Genes
